# ethanol

Organism: Homo sapiens
Source: DSigDB
Evidence: text mining of abstracts

Genes named with it (187):
- NDUFA5: PMID 23707506, 23462007, 21526389, 21318009, 23330431, 22227530
- GGH: PMID 19825906, 23040973, 20442067, 24084046, 19879987, 21392177
- PCNA: PMID 19822478, 20930168, 24145086, 24145086, 24324841, 22974164
- PRL: PMID 23234189, 21121933, 20843641, 20403941, 22040098, 22622368
- ALB: PMID 23732484, 22107693, 23167173, 21251002, 20937031, 21264096
- MMP2 (matrix metallopeptidase 2): PMID 21360913, 24966898, 21223308, 22303721, 23766875, 23042982
- DHRS9: PMID 22126215, 20880659, 23839943, 23909817, 23909817, 22757960
- BORA: PMID 22004516, 23815422, 24018222, 20712820, 21995515, 22981049
- TAS2R62P: PMID 24266600, 22126563, 21762248, 21761160, 20584570, 20583051
- CYLD: PMID 21697603, 21875711, 21823467, 22461082, 21455522, 22154812
- F9: PMID 20692551, 21416280, 21338274, 23821729, 24244464, 22579944
- PRSS3: PMID 20181433, 21436055, 20602090, 21563698, 22842958, 22842958
- EREG: PMID 24520001, 23416917, 23657366, 23793744, 24460317, 24937662
- XDH: PMID 24559911, 21029415, 21643709, 22178745, 21575286, 24811815
- ISYNA1: PMID 23909743, 19860806, 22560095, 21472752, 24262665, 21518627
- GSTK1: PMID 23555817, 19876924, 23402931, 22818883, 24711137, 21115094
- DLD: PMID 22015210, 23216868, 23064397, 20156352, 22260248, 24284536
- TP53: PMID 21468597, 21468597, 22985573, 22819941, 21552119, 22231431
- HFE: PMID 20934180, 20433036, 21853678, 20145272, 21737766, 23708276
- ESR1: PMID 21456596, 24810653, 24636975, 20122450, 22961011, 23852056
- SLC7A1: PMID 23785319, 22596042, 23801947, 20634228, 21332529, 23196716
- HSD11B1: PMID 18986376, 23036219, 21721986, 21770926, 20534949, 21273760
- CYCS: PMID 22439732, 22923742, 24354363, 23836918, 22154812, 21439684
- NHS: PMID 20220656, 20452109, 23782907, 23574910, 22723624, 23905226
- TENM1: PMID 21196879, 22525043, 23490249, 20963601, 24268629, 24121907
- CEACAM1: PMID 21437605, 22133445, 21689804, 22922514, 24378966, 24278933
- SERPINA1: PMID 24334167, 21429837, 23415329, 22905990, 22853296, 23523331
- GABRA2: PMID 22882390, 23115637, 23974430, 22662011, 22047728, 20202923
- CXCR1: PMID 22576362, 21538729, 23169574, 23192192, 23210450, 21286642
- AGRP: PMID 21470047, 22245775, 23373664, 24052886, 24917782, 20798401
- ACE: PMID 24148049, 22783086, 23978575, 20599179, 20688233, 23063753
- NONO: PMID 21533237, 22658401, 22663979, 23880022, 23796348, 20871792
- ALDH1B1: PMID 23986996, 23009284, 24930774, 21861333, 21222353, 19914598
- GCG (glucagon): PMID 24779223, 21595286, 22353624, 22353624, 22621425, 22621425
- PGP: PMID 24287644, 21419841, 24394522, 22575741, 21323375, 24889927
- MPO (myeloperoxidase): PMID 22823548, 22966680, 23053933, 23769714, 23517294, 23042278
- GRIN2A: PMID 23506787, 21925827, 20603193, 22715100, 24315834, 23651880
- NSG1: PMID 23566528, 20170653, 24389003, 24326264, 20122667, 23238775
- GGT2P: PMID 22753786, 23492307, 23856980, 19929269, 22125438, 23571185
- PTH: PMID 20549487, 21118404, 22018100, 23159402, 20693813, 23359107
- CYGB: PMID 23905773, 22773083, 24760842, 20506249, 22719183, 22183943
- LYZ: PMID 22225188, 22115717, 23214788, 23101790, 23264227, 24059752
- HPD: PMID 21993248, 20383559, 21067972, 22160186, 23868296, 24885162
- F3: PMID 23875541, 24692331, 23692391, 20221503, 23027680, 21792595
- SPRR2A: PMID 20457649, 22405246, 20524381, 20859699, 24142086, 24265127
- SLC25A20: PMID 23889304, 23240555, 24923763, 24978807, 23871534, 21664257
- MTR: PMID 22650167, 21338165, 22117611, 24290614, 22592376, 23670542
- LCN1: PMID 22285960, 23376747, 22428242, 23665692, 21549856, 23627126
- IL4 (interleukin 4): PMID 22078447, 20619323, 23057828, 22394222, 23587997, 20662804
- PR@: PMID 21341860, 24604458, 21876966, 23131077, 24896605, 24516618
- AKR1B1: PMID 20541351, 20304569, 22704372, 23986996, 20605618, 21848400
- TXN: PMID 20228235, 20228242, 20696571, 23365291, 24166992, 21839868
- IL6 (interleukin 6): PMID 22805349, 23701841, 23462222, 23462222, 24532587, 24379525
- TBX1: PMID 24785946, 21959303, 22465772, 23399281, 24947885, 23348062
- CDT1: PMID 20060435, 24519319, 20447891, 23109454, 23109454, 21796700
- NANS: PMID 21336019, 21252732, 21541313, 21907401, 21695870, 22439966
- HTT: PMID 23497526, 24408213, 20060655, 24247279, 22557982, 23927813
- INS: PMID 23533642, 20667593, 21883488, 22178183, 21303840, 24779223
- MMP9: PMID 24966898, 21790532, 20405265, 21418875, 23788612, 21554007
- CDH2: PMID 24167711, 21922637, 24036179, 21884525, 21262198, 19817353
- OPRM1: PMID 23934621, 20528823, 21802658, 24271688, 22071118, 24134200
- AURKB: PMID 23087695, 20657404, 21870155, 24355552, 24307761, 19862689
- AATF: PMID 22123563, 24977145, 24595150, 21899407, 21899407, 24179032
- TAOK1 (TAO kinase 1): PMID 19860806, 24928792, 20069651, 22883308, 20691245, 24262655
- TSC1: PMID 24205337, 21468597, 20933124, 23338821, 23857333, 21293936
- GPX1: PMID 24080163, 22571173, 22692317, 24363821, 23179107, 20977997
- HTR4: PMID 20843634, 22222863, 22293300, 22982739, 21835193, 24312204
- PDC: PMID 21193817, 21401120, 21551160, 22214848, 20456654, 22276936
- TLR4: PMID 21352907, 24020403, 24020403, 24313165, 22431236, 22431236
- PNPLA3: PMID 20444927, 22835062, 23036646, 20804877, 23040831, 24329589
- ACHE: PMID 22837978, 25005942, 24849677, 22790976, 23583655, 20146521
- AFP: PMID 22095524, 20632218, 21645443, 22712520, 21187503, 21187503
- NDOR1: PMID 20603193, 21211107, 23754976, 22715100, 24315834, 22941108
- CBS: PMID 21655576, 20869237, 24750993, 22998943, 21807041, 24873648
- SLC25A16: PMID 24549412, 21829871, 21197433, 24683593, 21847991, 19408330
- HMOX1: PMID 19895178, 19895178, 21512295, 21512295, 24925877, 24925877
- PLXNA3: PMID 21871160, 20105424, 21340103, 21913542, 21924844, 21030084
- GRIN2B: PMID 21925827, 22037411, 24103431, 20603193, 23754976, 20098704
- SLC6A3: PMID 21320533, 24116300, 22110489, 21122109, 22209891, 22506971
- CDKN2A: PMID 24470184, 19876924, 22819941, 22395505, 20696664, 23130632
- VEGFA: PMID 22560293, 20382450, 21757824, 23280843, 21569455, 21569455
- PITX1: PMID 20711599, 23793744, 20667949, 23633272, 24618444, 22978719
- TYR: PMID 21354290, 23542677, 21384380, 22022166, 24106757, 23311648
- IL27: PMID 23143063, 23143063, 24512045, 24512045, 21737938, 21737938
- ASRGL1 (asparaginase and isoaspartyl peptidase 1): PMID 19929136, 21960070, 21752616, 22973401, 21305846, 22920575
- POMC: PMID 20705420, 22399763, 24224844, 19940981, 21527271, 22036774
- ROS1: PMID 23382956, 23164575, 21265805, 22536285, 21029415, 23400923
- HSD17B6: PMID 22568187, 23321361, 22781937, 24797321, 20437850, 22526808
- TRAPPC9: PMID 23002930, 23713281, 23500380, 24915511, 20955285, 25011261
- SHBG: PMID 23470309, 21752144, 21970937, 21252702, 20173651, 20842507
- CFB: PMID 21404842, 24151150, 23993286, 24417156, 24647428, 24467248
- CNR1: PMID 22459871, 23915435, 21110997, 21251919, 22613131, 23781180
- LDHA: PMID 24681127, 23971038, 22782889, 21945864, 21841021, 23330431
- HYCC1: PMID 24313165, 20385428, 20206885, 21766289, 20467917, 24721241
- PRDX2: PMID 22595920, 24975422, 22536327, 21321762, 20359178, 21355519
- GCK: PMID 21484082, 21355774, 21332815, 20064697, 20813803, 22536470
- IGLL1: PMID 21852632, 21050681, 21576728, 22717177, 22293064, 20694428
- CSH1: PMID 24751440, 21447001, 21187242, 23474591, 22796363, 22949849
- BDNF-AS: PMID 21535455, 23497526, 24512529, 21163332, 21182574, 22364688
- OPRK1: PMID 22429993, 24796820, 22487769, 21507157, 24157490, 23731692
- SLC17A5: PMID 21145862, 19930236, 22369510, 21960070, 20645777, 20061100
- EGFR: PMID 20926228, 21160525, 22387125, 23408720, 22112483, 22912354
- NFKB2: PMID 20526271, 22823254, 20574926, 20069651, 24861526, 23178270
- PTGS1: PMID 23988009, 22338648, 22448618, 23914900, 23792896, 23559751
- COX8C: PMID 23488802, 22085135, 20359030, 21410487, 20394815, 22078447
- CYREN: PMID 21621371, 21736737, 19364532, 20018244, 20519550, 21692145
- HLP: PMID 21750469, 21750469, 20883765, 23876595, 23876595, 22056022
- NR3C1: PMID 22609622, 20715787, 23527822, 22039522, 22048462, 23818882
- APP: PMID 23402285, 21920424, 23053933, 20397233, 22146705, 24556681
- MTHFR: PMID 22982411, 23118224, 22252719, 22853296, 22770603, 21791146
- ABCA1: PMID 20831600, 22190032, 20210885, 21999510, 23905689, 23189980
- ATP8A2: PMID 20184925, 25009459, 23422163, 20230681, 21551160, 24884834
- RPS19: PMID 23578203, 21410489, 20705422, 23313401, 21955048, 22795175
- GFAP: PMID 24786333, 24033454, 19446311, 22227564, 20056265, 21958862
- EDN1: PMID 24093781, 24093781, 21706814, 24172060, 23206527, 23633272
- MTOR: PMID 23792945, 20659474, 22433579, 23627138, 24471107, 22474958
- ATP4A: PMID 20571304, 23627578, 23147524, 23286727, 24323179, 24348070
- IGLL3P: PMID 20808122, 23322327, 22168350, 22128086, 23669511, 23700027
- IL10: PMID 23623904, 24743029, 20843633, 23313316, 21315679, 22981868
- AAA1: PMID 22036978, 22033098, 22033088, 22033090, 22033095, 22036971
- TSPAN1: PMID 24116300, 24987941, 25018380, 24988097, 23283698, 23283698
- ALDH1L1: PMID 22164338, 24895131, 24397210, 23402931, 24036493, 24036493
- PPT1: PMID 22057870, 24894977, 20824145, 20347940, 24173499, 19941895
- CBL: PMID 22050908, 23179316, 24412557, 21490289, 22479450, 24773203
- P2RY2: PMID 25009459, 24671605, 24671605, 22305886, 21402096, 24068519
- IRF6: PMID 23382956, 22806024, 21766171, 24931716, 24481079, 22133665
- HBB: PMID 22433618, 21646043, 23344659, 20638628, 23859360, 21721986
- CYP2B6 (cytochrome P450 family 2 subfamily B member 6): PMID 21334702, 23639433, 24590553, 22711296, 22806512, 21723336
- SOD1: PMID 22991061, 24653572, 22504530, 20387222, 23500772, 21695487
- DNER (delta/notch like EGF repeat containing): PMID 20456949, 21959303, 23906803, 19883056, 20597551, 22346586
- IGLL2P: PMID 22306276, 23472793, 20464804, 22152666, 23036217, 22002143
- REG3A: PMID 20883605, 23568584, 20122953, 20122953, 20974215, 20145204
- CYP2C8: PMID 20958328, 23400922, 22781937, 23069620, 24891074, 22757960
- TACR2: PMID 22017419, 21752573, 23795876, 21597991, 20374216, 20374216
- MAOB: PMID 24428663, 23457824, 20850185, 23066942, 24269057, 24759925
- TNFAIP1: PMID 20519557, 24462267, 24897174, 23890355, 20410093, 20189091
- EPHB2: PMID 23376703, 22209853, 24877898, 23982628, 21999510, 23223532
- IFNG: PMID 22150608, 20798129, 23304497, 23304497, 21447660, 20229084
- HSD17B4: PMID 20173651, 22796715, 22832726, 22613372, 24831619, 24617023
- IL2: PMID 20616203, 23762555, 24311848, 21279438, 23533491, 21799689
- PPIG: PMID 23555817, 21952844, 24863043, 20406160, 24575657, 21842479
- STAT3: PMID 24329418, 21752895, 21468570, 21468570, 23291612, 23816536
- GTF2A1L: PMID 23484767, 22149865, 23455030, 22717476, 24730510, 23780529
- IGFBP1 (insulin like growth factor binding protein 1): PMID 22278032, 20847545, 21761112, 22988930, 22402920, 23757355
- RPL22: PMID 24955664, 24841742, 21443303, 24933278, 25090130, 25090132
- OPTN: PMID 23216237, 21843965, 22608555, 24355552, 21790672, 22172638
- DHFR: PMID 22910772, 21062897, 23448468, 20446707, 23470751, 24833709
- SNRPB: PMID 20832297, 20369260, 23240186, 19963373, 22130075, 22655382
- REXO1L1P: PMID 23905773, 24971090, 23203107, 20705416, 24157457, 22580157
- CD4 (CD4 molecule): PMID 22955054, 23079804, 20626192, 20121574, 23972941, 22538526
- ACKR5: PMID 24772072, 22140596, 23721933, 24033454, 24033454, 23909743
- PLAU: PMID 21932076, 25093817, 25093817, 20553781, 21734280, 23799867
- IGHV3-16 (immunoglobulin heavy variable 3-16 (non-functional)): PMID 21223303, 20676536, 24402518, 22143634, 23596512, 23749488
- DDX53: PMID 23461221, 21262762, 20042299, 22917753, 21823957, 21818662
- BBS9: PMID 22002557, 23727930, 20132939, 22232267, 22032139, 23561808
- RHO: PMID 23990703, 21685480, 20155894, 20146526, 23892006, 24129731
- DDR2: PMID 24215604, 22513057, 23384962, 20831600, 20219634, 23800254
- RNASEH2A (ribonuclease H2 subunit A): PMID 21602669, 20098704, 23555817, 20936377, 23071333, 23421788
- SERPINB2: PMID 24364424, 23633272, 23633272, 24483773, 24483773, 21448320
- GINS1: PMID 22595965, 21328136, 21942588, 22884851, 21625530, 21572545
- GSTT1: PMID 20676536, 21429837, 23596512, 22905990, 23749488, 19922706
- PPARG: PMID 22884851, 22050908, 23824592, 22198099, 22748601, 23788612
- CA3: PMID 24978807, 23871534, 21367572, 20463239, 24105441, 21958862
- KRT6B: PMID 20104586, 23095133, 21979565, 22552975, 23567597, 22806851
- CASP3: PMID 22404759, 20218576, 21702336, 22383089, 24993092, 20074269
- SLC26A1: PMID 20472038, 24813575, 24988450, 21544543, 21815414, 22853296
- PGR: PMID 22320393, 24460317, 23180513, 21829196, 24037751, 23390532
- HEBP1: PMID 20223225, 23425096, 24690765, 21304811, 23042125, 22552773
- IL13 (interleukin 13): PMID 23429039, 22883579, 19819670, 19968504, 23383309, 24272528
- DSC2: PMID 24785946, 24894283, 21121347, 24161858, 22775334, 22446769
- IL1B: PMID 20616655, 23583655, 20980348, 24195349, 20529668, 20529668
- ATP1B1: PMID 21430917, 24026921, 23884168, 23475222, 24085837, 20528950
- MAPK3: PMID 22348893, 19851777, 23676010, 23179316, 23905689, 23431142
- BCL2: PMID 21687930, 22178609, 20210790, 22560501, 22192457, 23800309
- PHETA1: PMID 24036201, 22903572, 23688666, 20503297, 23871030, 20431260
- GHSR: PMID 23428971, 23428971, 22968812, 20440417, 20440417, 23977009
- HSPA4: PMID 23516624, 24534356, 20488642, 20832392, 20163455, 23789228
- NPY: PMID 20705420, 21527271, 22245775, 21917383, 19756388, 22218088
- POLD4: PMID 24316160, 21223304, 22560095, 20170653, 22051944, 22923867
- AGT: PMID 20423069, 21757824, 21969878, 23361078, 21243352, 21963484
- LEP: PMID 20847545, 22808013, 19884906, 20645808, 21187587, 20150611
- SULT2A1: PMID 20705716, 20618747, 20020189, 23210228, 22124907, 21992690
- ICAM1: PMID 20616655, 20726338, 23646923, 21790532, 22521742, 22778492
- TNF: PMID 21262339, 23321203, 24717878, 22004481, 24532587, 24033454
- DECR1: PMID 20661717, 20486558, 23794523, 23710567, 23385476, 22711296
- CASP9: PMID 22564901, 20963815, 23754194, 21779573, 21959229, 20727705
- USO1: PMID 22980102, 20359831, 21069555, 22614950, 21341802, 23130485
